Gene set: GPCR, family 3, nine cysteines domain
Species: Homo sapiens
Database: Harmonizome dataset InterPro Predicted Protein Domain Annotations
Link: https://www.ebi.ac.uk/interpro/entry/IPR011500
Set type: protein domain
Association: protein-protein domain associations by sequence similarity to domain signatures
Measurement: association by computational motif search

Genes (13):
- CASR (calcium sensing receptor)
- GPRC6A (G protein-coupled receptor class C group 6 member A)
- GRM1 (glutamate metabotropic receptor 1)
- GRM2 (glutamate metabotropic receptor 2)
- GRM3 (glutamate metabotropic receptor 3)
- GRM4 (glutamate metabotropic receptor 4)
- GRM5 (glutamate metabotropic receptor 5)
- GRM6 (glutamate metabotropic receptor 6)
- GRM7 (glutamate metabotropic receptor 7)
- GRM8 (glutamate metabotropic receptor 8)
- TAS1R1 (taste 1 receptor member 1)
- TAS1R2 (taste 1 receptor member 2)
- TAS1R3 (taste 1 receptor member 3)
